Set: Opitz-G Syndrome
Species: Homo sapiens
Database: Harmonizome dataset DisGeNET Gene-Disease Associations
Link: https://www.disgenet.org/browser/0/1/0/C1801950
Set type: disease
Association: gene-disease associations curated from genetic association studies
Measurement: genetic association by data aggregation from genome-wide association and other genetic association studies

Genes (12):
SGSM3 SYBU MUL1 RMDN1 PTPA SPECC1L RMDN2 PRKN MID1 CBLL2 RMDN3 MID2
